Set: Impaired Glucose Tolerance MP:0005293
Species: Mus musculus
Database: Enrichr library MGI Mammalian Phenotype Level 4 2024
Set type: genes associated with a phenotype
Resource: http://www.informatics.jax.org/

Genes (395):
Pparg, Zbtb48, Ebf2, Gckr, Rarres2, Tgm2, Lcn2, Chgb, Slc30a7, Coq8b, Dis3, Zfp462, Irs2, Neurog3, Farsa, Il11, Gpr83, Pcbd1, Irs1, Anapc7, Abcg2, Prdx5, Eprs1, Ldlr, C1qc,
Prdx3, Crh, Afmid, a, Fem1b, Sik2, Gnas, Gys2, Sln, Abcc5, Cyp7b1, Acadvl, Marchf2, Foxa1, Meis3, Ptprn, KIAA0825, Rbm4b, Wdr45, Mafa, Agl, Htr2c, Hdc, Pbx1, Cacna1d,
Tbc1d4, Ero1b, Gck, Prkag2, Npy6r, Nisch, Rfx6, Ncoa5, Trappc9, Ociad1, CCL13, Kdm3a, Grm3, Prdm8, Arnt2, Prdm4, Prkaa2, Rasgrf1, Cs, Rims2, Letmd1, Plin1, Prkab1, Slc2a13, Pigq,
Serp1, Pla2g4a, Baiap2l1, Glb1l2, Ilrun, Sirpa, Slc19a2, Nnt, Apoc4, Ffar3, Zeb1, Ffar2, Pik3r1, Pik3c2g, Insm2, Col4a5, Odad3, Pik3ca, Ccar2, Surf4, Appl1, Col6a1, Slc30a8, SERPINA3, Nedd4,
Mpp2, Adra1b, Prlr, Il6, Oma1, Fzd3, RNASET2, Zfp787, Ift88, Ptprn2, Gpbar1, Slc12a5, Tead1, Pcsk2, Rabl2, Cpd, Slc6a2, Lonrf2, Thra, Ctdspl, Ccnd2, Ca13, Lep, Rps6ka3, Ism1,
Clock, Hmgn3, Nrxn1, Fgf21, Ube4a, Il12b, Lztfl1, Adipoq, Rbms1, Pam, Esr1, Noct, Sidt2, Gucy2c, Ppp1r3c, Grik4, Lepr, Phpt1, Mapkbp1, Ip6k1, Socs2, Kmt2b, Ffar4, Eno3, Pcsk1,
Insig1, Trp53inp1, Rufy2, Alx3, Gad2, Sgms1, Trim25, Rel, Herpud1, Enho, Dpp8, Cisd2, Abcc8, ATP5MF-PTCD1, Fgb, Aqp1, Stxbp3, Irs4, Sesn2, Hipk3, Pcdh8, Tanc2, Adipor1, Reg3a, Cacna1e,
Cyb5r4, Hnf4a, C1qtnf1, Prss35, Rapgef3, C1ql4, Gimap6, Sox4, Arfgef3, Lrp5, Cacnb2, Ddi2, Cyp11b1, Prdm14, Gpr26, Ildr2, Capn11, Scn2b, Ranbp2, Akt2, Tle4, Sirt6, FBXL9P, Exoc3l2, Kcnh6,
Fam3b, Iqsec3, Eif4g2, Ctbs, Sertad1, Gem, Insl5, Nampt, Col5a3, Pdpk1, Glp1r, Wdfy2, Pfkm, Bnip3, Golga3, Cebpa, Igsf8, Apoe, Cabp5, Hmga1, Ppp1r3a, Bad, Mgat4a, Wfs1, Dgcr2,
Adipor2, Mpc2, Hint2, Dync1h1, Fgl1, Tulp3, Hpca, Glis3, Slc20a2, Ing5, Knl1, Mir485, Ttll10, Depdc5, Nr1h4, Rps6kb1, Mir10b, Chd8, Ccr9, Herc1, Unc13a, Cpe, Cadps2, Sqstm1, Cartpt,
Insr, Col14a1, Rps6, Eif2ak3, Kifap3, Ddit3, Ccdc80, Rigi, Il1r1, Slc2a4, Retnlb, Mc4r, Vdac1, Mtmr3, Cln6, Steap3, Ghrh, Pnliprp1, Sord, Prkcd, Dhx29, Cep19, Shh, Steap4, Usp12,
Rgs10, E2f1, Rbm4, Vipr1, Nt5c1b, Myrip, Cacna2d1, Otp, Nbr1, Nr2c2, Gdi2, Cyp19a1, Lcmt1, Acox3, Sncb, Syncrip, Pgbd5, Adcyap1r1, Rgs7, Trpm1, Ppp4r3b, Ncoa3, Pomc, Pcm1, Gpr15,
Pax6, Slc26a2, Pald1, THUMPD3-AS1, Ggps1, Bmal1, Tlk1, Prex2, Kat2b, Sec24d, Terf2ip, Osmr, Cxcl14, Ppard, Fkbp1b, Prl3d1, Palm, Ap4e1, Npy1r, Hkdc1, Mir129-2, Bglap, Dpm2, Zfp664, Sack1a,
Mmaa, Bscl2, Igfbp4, Prkab2, Lmna, Puf60, Efr3b, Cavin1, Aak1, Gpx3, Ide, Scg3, Slc17a5, Swt1, Lyar, Gipr, LINC01157, Sh2b1, Pole2, Pax5, Hnf1b, Atm, Kcnj11, Commd9, Il15,
ZNF251, Cspg4, Ceacam1, Tcf7l2, Bbs5, Celf4, Alms1, Crebbp, Ank2, Foxo3, Bltp1, Stx4a, Trib1, Crtc1, Lpin1, Dusp8, Pard6a, INS, Stxbp1, Pclaf, Myo3a, Tbccd1, Onecut1, Plscr3, Pyy,
Pdx1, Ppm1d, Trio, Gper1, Pycr1, Ccdc116, Fstl1, Sec61a1, Becn2, Nhlh2, Uox, Itpr1, Nucks1, Nacc1, Krtcap2, Pm20d1, Cd38, Dtx4, Apbb2, Aldh1b1
